Gene set: PMC5189935-pmed.1002201.s013.xlsx-HR-HER2- Amplification-7Q21 2 ERBB2
Species: Homo sapiens
Database: Enrichr library Rummagene kinases
Study: PMC5189935
Set type: gene sets mined from supplementary tables of open-access papers
Resource: https://rummagene.com/

Genes (46):
LRRD1, DMTF1, SAMD9L, ELAPOR2, AKAP9, RUNDC3B, GNG11, HEPACAM2, CROT, RBM48, MTHFS, ABCB4, MTERF1, TMEM243, GNGT1, GRM3, DBF4, TFPI2, FAM133B, PEX1, SLC25A40, COL1A2, CDK6, SEMA3D, GATAD1,
SRI, ADAM22, ANKIB1, KRIT1, FZD1, ZNF804B, CLDN12, STEAP4, TEX47, STEAP1B, GTPBP10, ABCB1, STEAP1, STEAP2, CYP51A1, CALCR, CDK14, FAM133A, CFAP69, VPS50, BET1
